Organism: Saccharomyces cerevisiae S288C
Source: Saccharomyces Genome Database phenotype annotations

Genes whose perturbation gives this phenotype (4):
- FSH3 (putative serine hydrolase): overexpression, classical genetics, decreased survival (CFU) relative to wt after hydrogen peroxide treatment PMID:30776074
- FSH2 (putative serine hydrolase): overexpression, classical genetics, decreased survival (CFU) relative to wt after hydrogen peroxide treatment PMID:30776074
- FSH1 (putative serine hydrolase): overexpression, classical genetics, decreased survival (CFU) relative to wt after hydrogen peroxide treatment PMID:30776074
- GTR1 (Rag GTPase GTR1): activation, classical genetics, active GTP-bound mutant displays decreased survival in the presence of H2O2-induced oxidative stress PMID:35158208

Phenotype: viability: decreased (hydrogen peroxide)
Parent terms: is a viability: decreased
